Organism: Gallus gallus
Source: miRDB v6.0
Method: targets predicted by MirTarget, scored from 50 to 100; a score above 80 is most likely real

Predicted targets, score 80 to 90 (67):
- CFAP90 (cilia and flagella associated protein 90)
- ASXL3 (additional sex combs like 3, transcriptional regulator)
- ATG16L2 (autophagy related 16 like 2)
- MLLT3 (MLLT3, super elongation complex subunit)
- PPA2 (inorganic pyrophosphatase 2)
- CACNA2D2 (calcium voltage-gated channel auxiliary subunit alpha2delta 2)
- CNTN3 (contactin 3)
- CAPN13 (calpain 13)
- MIGA2 (mitoguardin 2)
- DCLK1 (doublecortin like kinase 1)
- KCNK9 (potassium two pore domain channel subfamily K member 9)
- DACH1 (dachshund family transcription factor 1)
- SPATA17 (spermatogenesis associated 17)
- EIF4G3 (eukaryotic translation initiation factor 4 gamma 3)
- COL4A1 (collagen type IV alpha 1 chain)
- SNX9 (sorting nexin 9)
- LRRN2 (leucine rich repeat neuronal 2)
- CHST1 (carbohydrate sulfotransferase 1)
- SPATA22 (spermatogenesis associated 22)
- GHRH (growth hormone releasing hormone)
- ELOVL3 (ELOVL fatty acid elongase 3)
- SPECC1 (sperm antigen with calponin homology and coiled-coil domains 1)
- CIMIP1 (ciliary microtubule inner protein 1)
- TIRAP (TIR domain containing adaptor protein)
- MEAF6 (MYST/Esa1-associated factor 6)
- COL8A1 (collagen type VIII alpha 1 chain)
- ANAPC10 (anaphase promoting complex subunit 10)
- IGSF10 (immunoglobulin superfamily member 10)
- NYX (nyctalopin)
- NCAM2 (neural cell adhesion molecule 2)
- DCLK2 (doublecortin like kinase 2)
- NFASC (neurofascin)
- CEP112 (centrosomal protein 112)
- CEP170 (centrosomal protein 170)
- HDAC4 (histone deacetylase 4)
- CCSER1 (coiled-coil serine rich protein 1)
- ATCAY (ATCAY, caytaxin)
- SLC4A4 (solute carrier family 4 member 4)
- UQCRB (ubiquinol-cytochrome c reductase binding protein)
- COCH (cochlin)
- NR2E1 (nuclear receptor subfamily 2 group E member 1)
- TCERG1L (transcription elongation regulator 1 like)
- TRAPPC3 (trafficking protein particle complex 3)
- STRADA (STE20-related kinase adaptor alpha)
- SUZ12 (SUZ12 polycomb repressive complex 2 subunit)
- MARCHF4 (membrane associated ring-CH-type finger 4)
- CHPT1 (choline phosphotransferase 1)
- LNX1 (ligand of numb-protein X 1)
- TSHZ1 (teashirt zinc finger homeobox 1)
- NR3C2 (nuclear receptor subfamily 3 group C member 2)
- CACNA1E (calcium voltage-gated channel subunit alpha1 E)
- LSAMP (limbic system-associated membrane protein)
- PLA2G12B (phospholipase A2 group XIIB)
- STAG1 (stromal antigen 1)
- JUP (junction plakoglobin)
- SPAG6 (sperm associated antigen 6)
- CNRIP1 (cannabinoid receptor interacting protein 1)
- XKR6 (XK related 6)
- KCNS2 (potassium voltage-gated channel modifier subfamily S member 2)
- PDE8B (phosphodiesterase 8B)
- CCDC39 (coiled-coil domain containing 39)
- TRMT13 (tRNA methyltransferase 13 homolog)
- SLC12A2 (solute carrier family 12 member 2)
- C1QTNF2 (C1q and TNF related 2)
- LRRTM2 (leucine rich repeat transmembrane neuronal 2)
- INTS2 (integrator complex subunit 2)
- PAG1 (phosphoprotein membrane anchor with glycosphingolipid microdomains 1)

Predicted targets, score 90 to 100 (19):
AGXT2 ANKRD44 ANKS1B IGF2BP2 IMPA2 KCNJ2 LRRC49 MFAP5 NAV3 NPL PDLIM3 PLEKHA5 POC1B RBP1 SP1 SSBP2 TRIM2 VGLL3 ZNRF3

Transcript models since retired from RefSeq, score 80 or more (104):
- XM_001235109
- XM_003642995
- XM_004935662
- XM_004936027
- XM_004938101
- XM_004948741
- XM_015275311
- XM_015275434
- XM_015275435
- XM_015275474
- XM_015276099
- XM_015276101
- XM_015277823
- XM_015277824
- XM_015279386
- XM_015279387
- XM_015281895
- XM_015282445
- XM_015282611
- XM_015282612
- XM_015282613
- XM_015283874
- XM_015283877
- XM_015283878
- XM_015283879
- XM_015283950
- XM_015283951
- XM_015283967
- XM_015283970
- XM_015283971
- XM_015283972
- XM_015283973
- XM_015283974
- XM_015283975
- XM_015283976
- XM_015283977
- XM_015284222
- XM_015284223
- XM_015284224
- XM_015284226
- XM_015284514
- XM_015284515
- XM_015284697
- XM_015284705
- XM_015284710
- XM_015285272
- XM_015285434
- XM_015285528
- XM_015285529
- XM_015285530
- XM_015285963
- XM_015287081
- XM_015287082
- XM_015287083
- XM_015287084
- XM_015287200
- XM_015287202
- XM_015287207
- XM_015289087
- XM_015289088
- XM_015289089
- XM_015289090
- XM_015289091
- XM_015289096
- XM_015289726
- XM_015290476
- XM_015290479
- XM_015290480
- XM_015291659
- XM_015291870
- XM_015291876
- XM_015291883
- XM_015291886
- XM_015291892
- XM_015291896
- XM_015291903
- XM_015291912
- XM_015291924
- XM_015291932
- XM_015291936
- XM_015291953
- XM_015291960
- XM_015291980
- XM_015291988
- XM_015292023
- XM_015292788
- XM_015292825
- XM_015293226
- XM_015293227
- XM_015293618
- XM_015297983
- XM_015298896
- XM_015298904
- XM_015298905
- XM_015298907
- XM_015298908
- XM_015298909
- XM_015298910
- XM_015298911
- XM_015298912
- XM_015299835
- XM_015301352
- XM_415171
- XM_428938

microRNA: gga-miR-7469-3p
